beta-D-galactose catabolic process via UDP-galactose, Leloir pathway
Aspergillus nidulans FGSC A4, Gene Ontology annotations

The chemical reactions and pathways resulting in the breakdown of beta-D-galactose, via the intermediate UDP-galactose.

Identifier: GO:0033499
Synonyms: galactose breakdown via UDP-galactose; galactose catabolism via UDP-galactose; galactose degradation via UDP-galactose; Leloir Pathway
Parent terms: is a galactose catabolic process; is a organophosphate metabolic process; is a carbohydrate derivative metabolic process
Aspect: biological process
Evidence codes: IBA biological aspect of ancestor; IEA electronic annotation

Genes annotated directly (3):
- ANIA_03184 (aldose epimerase family protein): involved in, IBA
- ANIA_03432 (uncharacterized protein): involved in, IBA
- ANIA_06182 (UDP-glucose:hexose-1-phosphate uridylyltransferase): involved in, IBA; IEA
